lens vacuoles
Mus musculus, Mouse Genome Informatics, Mammalian Phenotype annotations of single-gene genotypes

abnormal presence of fluid-filled cavities in the cytoplasm of the transparent structure of the eye responsible for focusing light

Identifier: MP:0011697
Synonyms: vacuolated lens
Parent terms: is a abnormal lens development

Genes whose perturbation gives this phenotype (26):
- Crygd (crystallin, gamma D): Crygd<K10>/Crygd<K10> PMID:15037589; Crygd<K10>/Crygd<+> PMID:15037589
- Lim2 (lens intrinsic membrane protein 2): Lim2<To3>/Lim2<To3> PMID:9238094
- Nhs (NHS actin remodeling regulator): Nhs<Xcat>/Y PMID:8282045; Nhs<Xcat>/Nhs<Xcat> PMID:8282045
- Prrc2b (proline-rich coiled-coil 2B): Prrc2b<tm1a(EUCOMM)Wtsi>/Prrc2b<tm1a(EUCOMM)Wtsi>
- Gpr161 (G protein-coupled receptor 161): Gpr161<vl>/Gpr161<vl>
- Mip (major intrinsic protein of lens fiber): Mip<Cts>/Mip<Cts>
- Ercc2 (excision repair cross-complementing rodent repair deficiency, complementation group 2): Ercc2<Mhdarco15>/Ercc2<Mhdarco15> PMID:25951169
- Tbc1d20 (TBC1 domain family, member 20): Tbc1d20<em1Djsi>/Tbc1d20<em1Djsi> PMID:25476608
- Cryga (crystallin, gamma A): Cryga<Tol>/Cryga<+> PMID:7088001; Cryga<Tol>/Cryga<Tol> PMID:15037589; Cryga<Tol>/Cryga<+> PMID:15037589
- Cdkn1c (cyclin dependent kinase inhibitor 1C): Cdkn1c<tm1Sje>/Cdkn1c<tm1Sje> PMID:9144284
- Mitf (melanogenesis associated transcription factor): Mitf<Mi-Mee>/Mitf<Mi-Mee>
- Cgct (congenital cataract): Cgct/? PMID:5961700
- Selenof (selenoprotein F): Selenof<tm1Vgla>/Selenof<tm1Vgla> PMID:21768092
- Cat3 (dominant cataract 3): Cat3<vl>/Cat3<vl> PMID:3209064; Cat3<vl>/Cat3<+> PMID:3209064; Cat3<vao>/Cat3<vao> PMID:3209064; 1 more
- Foxe3 (forkhead box E3): Foxe3<tm1Mjam>/Foxe3<tm1Mjam> PMID:16199865
- Bld (blind): Bld/Bld<+> PMID:5656921
- ec: ec/ec PMID:13969965
- Bcar3 (breast cancer anti-estrogen resistance 3): Bcar3<tm1Lern>/Bcar3<tm1Lern> PMID:19365570
- Cryaa (crystallin, alpha A): Cryaa<lop18>/Cryaa<lop18> PMID:8812430
- Col4a2 (collagen, type IV, alpha 2): Col4a2<ENU4020>/Col4a2<+> PMID:17179069
- Gja8 (gap junction protein, alpha 8): Gja8<L1>/Gja8<L1> PMID:16611690; Gja8<L1>/Gja8<+> PMID:16611690; Gja8<R205G>/Gja8<R205G> PMID:23300808
- lg (lid gap): lg<Stn>/lg<Stn> PMID:5630254
- kec1: kec1/kec1 PMID:18823589
- Adam17 (a disintegrin and metallopeptidase domain 17): Adam17<woe>/Adam17<woe> PMID:20194968
- Col4a1 (collagen, type IV, alpha 1): Col4a1<ENU911>/Col4a1<+> PMID:17179069; Col4a1<ENU4004>/Col4a1<+> PMID:17179069; Col4a1<ENU6005>/Col4a1<+> PMID:17179069; 1 more
- Cryge (crystallin, gamma E): Cryge<ns>/Cryge<ns> PMID:1511869
